Transcription factor: SMAD5 (SMAD family member 5)
Species: Homo sapiens
Database: ChEA3 tissue library, skin
Content: genes co-expressed with the factor in samples of this tissue

Co-expressed genes (300):
OSBPL8, APPL1, UBE3A, PANK3, ARL5A, MAP3K2, MAP3K1, TMEM64, LMBRD2, CTDSPL2, HIPK3, FEM1B, PGAP1, RMND5A, SMARCAD1, NAB1, TMEM106B, ZBTB33, SPOPL, MIER3, SP3, CFAP97, NHLRC2, FAM135A, EPS15,
PPM1A, PJA2, PRKAA1, FBXW7, FAM76B, REST, GAN, RAP2A, ATP7A, CMPK1, MED13, BRWD3, TMEM65, ZBTB6, ATAD2B, ARHGAP12, ZNF24, DNAJB14, ZDHHC20, AFTPH, IPMK, FBXL3, TMEM168, GNG12, ABCD3,
CLASP2, LANCL1, NEBL, SLC44A1, SLMAP, PPP1R2, PLEKHF2, VPS36, RELCH, ZNRF2, NIPAL1, CD2AP, IL33, GALNT1, ATL2, CUL5, SCAMP1, ITPRID2, CLCN3, CMTM6, DLG2, FRYL, CLEC2A, ABCA5, MBTD1,
SMAD4, PCMTD1, SLC2A13, SLC30A9, MOB1B, ZNF770, HOOK3, PPP4R2, YTHDC2, CPEB2, GABPA, OXR1, PURB, C21orf91, UBR3, USP12, PI4K2B, ZC3H11A, RETREG1, RBM27, PLEKHA1, FBXO28, TPRG1, DPY19L4, ANKRD46,
RASA2, EGLN1, HIPK1, ARAP2, AFF1, ADSS2, KIF13A, ZDHHC17, CYP39A1, BRWD1, ARFGEF1, SLC19A2, FAM199X, ZNF658, NFIB, STT3B, SLC35F5, LRRC1, SMIM13, NDFIP2, SLC16A10, AADACL2, GPBP1L1, HACE1, P2RY1,
MARCHF1, RAB14, POLR2M, GTF2A1, ALG10B, FOXN2, MREG, BCL11B, TNFRSF19, C2orf69, KRR1, PRKAR1A, KIF21A, NCOA2, PPM1B, PAQR3, EIF3E, TANC1, BACH1, CNOT6, LIFR, RORA, KCTD3, CLPX, NAA30,
ZC3H12C, PPM1L, PPP4R3A, PEX13, GATM, PCF11, FAABTP, CMTR2, CD1A, STX7, PCMTD2, MAP4K5, UBN2, CCNT1, PREPL, AP1AR, ATG2B, PRRC1, DOCK9, GRIP1, CUL3, BCL2, DPP8, LONRF1, MAP4K3,
ZBTB34, ARL4A, HEATR5B, ZNF224, KLHL15, N4BP2L1, PCGF5, MAGT1, MSL2, MPP7, ZC3H6, CDK17, SLC9C1, ZDHHC21, MBNL2, ZRANB2, ATF7IP, ARHGAP5, TAPT1, GNB4, RWDD4, SHPRH, LRRC8B, RAPGEF4, TM9SF3,
CLINT1, LRRK2, BCL11A, ID4, KRT77, CNTNAP3B, HOOK1, OPA1, RNF149, YTHDC1, SELENOP, MTURN, XRN1, MFAP3L, ETV3, LYPLA1, PDCD4, LRIG2, MAPK8, KMT2E, FBXO3, TAF1, PM20D2, MKRN1, NUDT4,
CILK1, MBOAT2, CNOT6L, TET3, ITGA9, PARG, GLCE, ZNF711, FCER1A, RAB11A, RAB10, SIAH1, DSG1, ZBTB10, APPBP2, NFIA, XPO4, TRIM33, PUM2, P2RY14, POLI, RALGAPA1, CDC42SE2, BTC, CD1E,
TULP4, RCAN3, CARNMT1, TRPM7, CDC37L1, AXIN2, GAPVD1, EXOC6B, FZD6, JMY, YIPF6, TJP1, MXI1, ANGEL2, ATP11B, MATR3, ZNF273, ICE2, HAL, PTAR1, GLCCI1, EMB, TAF4B, CHIC1, ZNF644,
ELK4, PKN2, RAB6A, BCAP29, GRHL2, PYURF, ZKSCAN1, ZNF654, FHIP1A, TIAM1, ST3GAL6, CA13, CLDN8, RPL22, RSBN1L, ZNF148, NMNAT3, CNTN1, SHOC2, ANKRD50, FGFR2, UBL3, PIK3C2G, LNPEP, CUL4A
